# DNA topoisomerase type I (single strand cut, ATP-independent) activity (GO:0003917)

Organism: Mus musculus
Source: miEAA, GO Annotations indirect mature

microRNAs (1):
- mmu-miR-136-5p
